Structure: pharyngeal interneuron
Species: Caenorhabditis elegans
Database: WormBase anatomy annotations
Description: interneuron of the pharyngeal nervous system.
Identifier: WBbt:0003668
Parent terms: is a interneuron; is a pharyngeal neuron
Child terms with annotated genes: I2 neuron (247); I1 neuron (343); I6 neuron (389); I5 neuron (1420); I4 neuron (399); I3 neuron (330)
Further genes annotated only to more specific terms: 2119

Genes expressed here (3):
- nhr-84 (Nuclear Hormone Receptor family): WBPaper00003754
- nhr-50 (Nuclear receptor domain-containing protein): WBPaper00003754
- mgl-1 (G-protein coupled receptors family 3 profile domain-containing protein;putative metabotropic glutamate receptor mgl-1): WBPaper00046658
